Organism: Homo sapiens
Source: Harmonizome dataset GO Biological Process Annotations
Set type: biological process
Association: gene-biological process associations from curated gene annotations
Measurement: association by literature curation

Genes (25):
- AGRN (agrin)
- ASIC2 (acid sensing ion channel subunit 2)
- BDNF (brain derived neurotrophic factor)
- CBLN1 (cerebellin 1 precursor)
- CBLN2 (cerebellin 2 precursor)
- CUX2 (cut like homeobox 2)
- EPHB1 (EPH receptor B1)
- EPHB2 (EPH receptor B2)
- EPHB3 (EPH receptor B3)
- GHRL (ghrelin and obestatin prepropeptide)
- GPRASP3 (G protein-coupled receptor associated sorting protein family member 3)
- LRRC4B (leucine rich repeat containing 4B)
- MECP2 (methyl-CpG binding protein 2)
- NLGN1 (neuroligin 1)
- NLGN2 (neuroligin 2)
- NLGN3 (neuroligin 3)
- NRXN1 (neurexin 1)
- NRXN3 (neurexin 3)
- OXT (oxytocin/neurophysin I prepropeptide)
- OXTR (oxytocin receptor)
- SRPX2 (sushi repeat containing protein X-linked 2)
- SYNDIG1 (synapse differentiation inducing 1)
- THBS2 (thrombospondin 2)
- UBE2V2 (ubiquitin conjugating enzyme E2 V2)
- WNT7A (Wnt family member 7A)

Gene set: positive regulation of synapse assembly
Any process that activates, maintains or increases the frequency, rate or extent of synapse assembly, the aggregation, arrangement and bonding together of a set of components to form a synapse. (Gene Ontology, GO_0051965)
Link: http://amigo.geneontology.org/amigo/term/GO:0051965
